PMC3470785-NIHMS377161-supplement-3.pdf-406-TSSK1 TSSK1B
Homo sapiens, Enrichr library Rummagene kinases

Study: PMC3470785
Set type: gene sets mined from supplementary tables of open-access papers
Resource: https://rummagene.com/

Genes (40):
- ALDH1A1 (aldehyde dehydrogenase 1 family member A1)
- ANKRD13A (ankyrin repeat domain 13A)
- ARF1 (ARF GTPase 1)
- B3GALT2 (beta-1,3-galactosyltransferase 2)
- CD33 (CD33 molecule)
- CFD (complement factor D)
- CLINT1 (clathrin interactor 1)
- CTSC (cathepsin C)
- DEPDC1 (DEP domain containing 1)
- DGCR2 (DiGeorge syndrome critical region gene 2)
- DNAAF4 (dynein axonemal assembly factor 4)
- EBI3 (Epstein-Barr virus induced 3)
- EIF2B3 (eukaryotic translation initiation factor 2B subunit gamma)
- FBLN2 (fibulin 2)
- FGF8 (fibroblast growth factor 8)
- GALNT4 (polypeptide N-acetylgalactosaminyltransferase 4)
- GATD3 (glutamine amidotransferase class 1 domain containing 3)
- GPR4 (G protein-coupled receptor 4)
- KCNQ1 (potassium voltage-gated channel subfamily Q member 1)
- KRT19 (keratin 19)
- LIMA1 (LIM domain and actin binding 1)
- MYCN (MYCN proto-oncogene, bHLH transcription factor)
- NIFK (nucleolar protein interacting with the FHA domain of MKI67)
- NUF2 (NUF2 component of NDC80 kinetochore complex)
- OR8B8 (olfactory receptor family 8 subfamily B member 8)
- POC1B-GALNT4 (POC1B-GALNT4 readthrough)
- PTPN14 (protein tyrosine phosphatase non-receptor type 14)
- RASL10A (RAS like family 10 member A)
- SCGB3A1 (secretoglobin family 3A member 1)
- SF3B3 (splicing factor 3b subunit 3)
- SHROOM1 (shroom family member 1)
- SIGLEC6 (sialic acid binding Ig like lectin 6)
- SYNCRIP (synaptotagmin binding cytoplasmic RNA interacting protein)
- TMEM42 (transmembrane protein 42)
- TMEM80 (transmembrane protein 80)
- TP73 (tumor protein p73)
- TSNAX (translin associated factor X)
- UROD (uroporphyrinogen decarboxylase)
- ZIC2 (Zic family zinc finger 2)
- ZNF583 (zinc finger protein 583)
